larval iag neuron
Drosophila melanogaster, Alliance of Genome Resources curated wild-type expression

Ion transport peptide (ITP)-expressing neuron with its cell body in the eighth larval abdominal neuromere (Dircksen et al., 2008). There is one dorsal lateral pair and two or three, more posterior, ventral pairs of these neurons, which extend axons medially, then exit via the eighth abdominal nerve to the hindgut (Dircksen et al., 2008).

Identifier: FBbt:00048315
Synonyms: larval abdominal hindgut-innervating ITP-ir neuron
Parent terms: is a abdominal neuron; is a iag neuron; is a larval neurosecretory neuron; is a larval gut-innervating neuron; is a larval peptidergic neuron; is a larval CNS neuron

Genes expressed here (1):
- ITP (Ion transport peptide): (wandering third instar larval stage, in situ reporter) PMID:34085637
